# GPBP1L1 (GC-rich promoter binding protein 1 like 1)

Organism: Homo sapiens
Source: ChEA3 tissue library, breast
Content: genes co-expressed with the factor in samples of this tissue

Co-expressed genes (300):
ZMYM4, EPS15, FOXJ3, EFCAB14, AFTPH, ATF2, USP24, WAC, USP34, CREB1, MKLN1, EPB41, AGO4, TENT2, CLOCK, ZZZ3, SP3, ZNF24, CEP192, DENND4C, FBXL4, MED23, USF3, PTBP3, EPC2,
BICRAL, RO60, PUM2, STAM2, TUT7, ZNF148, BRWD3, MTRNR2L8, TBL1XR1, RFX3, MIB1, KRIT1, ZC3H11A, ALMS1, MARCHF7, CCNT2, MOB1A, MARCHF6, DYRK1A, MAP3K2, TRIT1, MTMR12, HP1BP3, ZBTB14, ZBTB41,
TIA1, ARHGAP21, HEATR5B, MAP4K5, ZNF33A, ETNK1, INO80D, CLCN3, DENND11, ARL5A, MYSM1, MTRNR2L6, OGT, SOS1, STRN, MLLT10, LATS1, PPM1A, GMCL1, ZNF644, ATF7IP, PHF3, PUM1, SCAF8, OMA1,
DDX17, GOLPH3L, CGGBP1, MGA, RNF2, ZNF460, ELK4, TRIP12, HELZ, HIPK3, ZNF260, PTAR1, KDM4C, PCMTD1, CEP350, SMARCA2, DMXL1, UBN2, DDI2, PRR14L, MTRNR2L1, CD2AP, ANKRD17, PKN2, GATAD2B,
MTRNR2L11, CCNI, RMP64, LRRC8B, STAG1, ARL5B, UBXN2B, TET1, ZNF518A, PTPN4, RLIM, PHF20L1, ABI1, ZNF507, LARP1B, NIPBL, DCAF12, TIFA, ERMAP, DCUN1D4, SPAST, CLMN, SP1, SF3B1, PIK3C2A,
ZNF451, COG5, RNMT, SERTAD2, ACADM, AFF1, UBE2D3, ZNF146, ZBTB44, SCP2, THRAP3, TP53BP2, FNBP1L, RNF169, ZFX, ZFR, DICER1, ZNF680, LRRC8D, ZBTB33, CASP2, RP11-1113L8.6, CPEB4, BIRC6, RNF13,
MTRNR2L12, MIER1, ZCCHC7, PDIK1L, AFDN, LRP6, PCMTD2, CCSAP, KPNA6, ARFGEF2, VCPIP1, RBM39, CREB3L2, RP11-393I2.2, NXT2, RAP2A, H1-1, RELCH, TASOR2, HIVEP1, ZBTB24, DMTF1, NFAT5, ZNF207, ZNF512,
ZNF33B, APPL1, PTBP2, DOCK1, NR2C2, WASL, SENP6, BCLAF1, CARMIL1, UBE2J1, GAB1, SPOPL, ARB2A, SESTD1, AGO1, CDYL, FGFR1OP2, ETAA1, ORMDL1, WDFY3, RP11-759L5.2, TBC1D23, ACTG1P21, PARD3, LRBA,
ZNF25, BLTP1, ASH1L, KLHDC10, PATJ, PWWP2A, ICE1, RBBP4, SMG1, ZNF510, G3BP2, ZDHHC21, UFM1, UPF2, SRSF10, KLHL24, PPP1CB, HBS1L, ATE1, BLOC1S5-TXNDC5, ERV3-1, FAM149B1, ZBED6, POT1, ZFP62,
C1QTNF3-AMACR, MAP4K3, NCOA2, RNF19A, NET1, USP48, FEM1B, NCOA1, LAMTOR3, MSL2, ZNF518B, YES1, LIN7C, BMPR2, ZMYM2, SLC25A36, RAB11FIP1P1, TULP4, USP25, MTNAP1, ATP11B, SH3YL1, ACBD3, LTN1, ATAD2B,
CCDC14, C2CD5, BLTP3B, RCOR3, FUBP1, SSX2IP, DCAF17, SWT1, ZMYM1, TET2, RP11-491H9.4, ANKIB1, PPP1R9A, UHMK1, QSER1, CNST, AGFG1, TAF2, RP11-244H3.4, TAB2, NFIB, SMC5, RNF11, TRPS1, ASF1A,
LNPK, XRN1, USO1, CSNK1A1, FOXN2, SPIN1, LUC7L2, MBTD1, C6orf62, RANBP2, RP11-274B21.1, BMP2K, ZNF711, CDC73, MTMR10, LZIC, PTER, IRF2BP2, RPRD1A, PPIL4, RAB6A, PIKFYVE, STARD7, CNOT1, REV1
